GO term: L-cystine transmembrane transporter activity
Species: Rattus norvegicus
Database: Gene Ontology annotations
Description: Enables the transfer of L-cystine from one side of a membrane to the other.
Identifier: GO:0015184
Parent terms: is a sulfur amino acid transmembrane transporter activity; is a L-amino acid transmembrane transporter activity; is a modified amino acid transmembrane transporter activity
Aspect: molecular function
Evidence codes: IBA biological aspect of ancestor; IEA electronic annotation; ISO sequence orthology; ISS sequence or structural similarity

Genes annotated directly (3):
- Ctns (cystinosin, lysosomal cystine transporter): enables, IEA; ISO
- Slc1a4 (solute carrier family 1 member 4): enables, ISO
- Slc7a9 (solute carrier family 7 member 9): enables, ISS; IBA; IEA; ISO

Shown not to apply (1):
- Slc1a4 : enables, ISO
